MP_ABNORMAL_VIBRISSA_MORPHOLOGY
Mus musculus, MSigDB 2026.2.Mm, Mammalian Phenotype Ontology

any structural anomaly of the stiff hairs projecting from the face around the nose of most mammals which act as touch receptors

Exact source: MP:0002098

Members (195):
Fam222a, Frrs1l, Foxi3, Dele1, Nacc1, Dsg4, Gp6, Rspo1, Ophn1, Pdzd8, Dok6, Zcchc17, Tmem150b, Tgm3, Ppp1r12b, Mecp2, Riiad1, Vwa5a, Lrrc63, Bpifb6, 1810055G02Rik, Syngr2, Vps26c, Crb2, Cib3,
Tecpr2, Sp6, Hr, Mocs1, Mpzl3, Pkp1, Spink5, Esf1, Msx2, Adamtsl4, Spatc1, Krt27, Bap1, Chchd3, Eef1b2, Hnrnph2, Barx2, Pmpca, Acadsb, Tspan13, Gsto2, Gpr150, C1qc, Dgat2l6, Enpp1,
Tspan15, Fgfr2, Padi3, Ovol1, Orai1, Inhba, AU040320, Arap3, Efnb1, Trmt10b, Clec3a, Axdnd1, Pank4, Gpr34, Sp5, Furin, Ctnnb1, Icam5, Bltp2, Trps1, Vamp3, Hs1bp3, Stx6, Acadm, Wdr38,
Liph, Bmp7, Ascl4, Fst, Eda, Nucks1, Chuk, Xxylt1, Sgk3, Mocs2, Cpb2, Abca8a, Zfp605, Utp4, Agbl1, Actg2, St14, Triobp, Tgfa, Gli3, Pdpn, Foxn1, Krt17, Trp63, Hexim2,
Ripk4, Srsf5, Sox18, Hoxc13, Cd109, Atp2b1, Acd, Rab1a, Mgrn1, Gtpbp10, Dlx6, Ednra, Atp7b, Irf6, Ccdc184, Polr2l, Ripk3, Anxa6, Alg8, Slc52a2, Trim39, Dlx5, Alkbh1, Trappc9, Foxc1,
Anks4b, Ppa1, Krt71, St6galnac3, Kdf1, Tbl1xr1, Kitl, Vdr, Lef1, Nup153, Edar, Fer1l4, Clca1, Lrp4, Pigl, Kctd17, Slc52a3, Otogl, Ncln, Irgm2, Gys2, Slc4a1ap, Abcb6, Polr1c, Tubgcp4,
Scarf1, Rhbdf2, Ets2, Apmap, Tuba8, Krt75, Ptbp2, Cimap1d, Rergl, Mcub, Pou3f4, Adam17, Prss8, Rel, Gtf2ird1, Fgf5, Klf16, Clrn1, Smarcd3, Rab3il1, Nap1l5, Sec63, Lbr, Prss53, Tuft1,
Ctsl, Ctso, Otog, Trpv3, Hephl1, Ficd, Loricrin, Tmem106b, Zfp146, Tecrl, Atp7a, Chst8, Ckb, Gata3, Tmprss13, Myl2, Ddx17, Cux1, Krt25, Egfr
